abnormal cochlear outer hair cell number
Mus musculus (genes given as human orthologs), Harmonizome dataset MPO Gene-Phenotype Associations

abnormal number of the columnar outer hair sensory cells of the organ of Corti (Mammalian Phenotype Ontology, MP_0004400)

Link: http://www.informatics.jax.org/searches/Phat.cgi?id=MP:0004400
Set type: phenotype
Association: gene-phenotype associations from phenotyping studies of knockout mice
Measurement: association by various assays depending on phenotype

Genes (39):
- ACAN (aggrecan)
- ALG10 (ALG10 alpha-1,2-glucosyltransferase)
- CDH23 (cadherin related 23)
- CDKN1B (cyclin dependent kinase inhibitor 1B)
- CDKN2D (cyclin dependent kinase inhibitor 2D)
- CHD7 (chromodomain helicase DNA binding protein 7)
- CLDN9 (claudin 9)
- CLRN1 (clarin 1)
- COL11A1 (collagen type XI alpha 1 chain)
- CYS1 (cystin 1)
- EMX2 (empty spiracles homeobox 2)
- EYA1 (EYA transcriptional coactivator and phosphatase 1)
- FGF20 (fibroblast growth factor 20)
- FGFR1 (fibroblast growth factor receptor 1)
- FGFR3 (fibroblast growth factor receptor 3)
- GFI1 (growth factor independent 1 transcriptional repressor)
- GSDME (gasdermin E)
- HES1 (hes family bHLH transcription factor 1)
- HES5 (hes family bHLH transcription factor 5)
- HR (HR lysine demethylase and nuclear receptor corepressor)
- IGF1R (insulin like growth factor 1 receptor)
- JAG1 (jagged canonical Notch ligand 1)
- JAG2 (jagged canonical Notch ligand 2)
- LOC102723475 (potassium voltage-gated channel subfamily E regulatory subunit 1B)
- MYO3A (myosin IIIA)
- MYO7A (myosin VIIA)
- NOG (noggin)
- NOTCH1 (notch receptor 1)
- NR2F1 (nuclear receptor subfamily 2 group F member 1)
- PTK7 (protein tyrosine kinase 7 (inactive))
- SLC12A2 (solute carrier family 12 member 2)
- SLC12A7 (solute carrier family 12 member 7)
- SLC26A5 (solute carrier family 26 member 5)
- SPRY2 (sprouty RTK signaling antagonist 2)
- THRB (thyroid hormone receptor beta)
- TMPRSS3 (transmembrane serine protease 3)
- TSHR (thyroid stimulating hormone receptor)
- USH2A (usherin)
- VANGL2 (VANGL planar cell polarity protein 2)
